Gene group: Protein tyrosine phosphatases non-receptor type (PTPN)
Species: Homo sapiens
Database: HGNC gene groups
Identifier: HGNC group 812
Parent terms: subgroup of Class I classical Cys-based phosphatases

Members (18):
PTPN1, PTPN11, PTPN12, PTPN13, PTPN14, PTPN18, PTPN2, PTPN20, PTPN20CP, PTPN21, PTPN22, PTPN23, PTPN3, PTPN4, PTPN5, PTPN6, PTPN7, PTPN9
